Cajal-Retzius cell, Hippocampus
Homo sapiens, CellMarker 2.0

Cell Ontology: CL:0000695
Papers: Decoding the development of the human hippocampus. Nature 2020 (PMID 31942070)
Tissue: Hippocampus
Condition: normal

Marker genes (1):
- RELN (reelin): experiment (PMID 31942070)
